# increased circulating follicle stimulating hormone level

Organism: Mus musculus
Source: Mouse Genome Informatics, Mammalian Phenotype annotations of single-gene genotypes

higher than normal levels in the blood stream of FSH, the hormone that, in females, stimulates the graafian follicles of the ovary and assists in follicular maturation and the secretion of estradiol; in the male it stimulates the epithelium of the seminiferous tubules and is partly responsible for spermatogenesis

Genes whose perturbation gives this phenotype (43):
- Adrm1 (adhesion regulating molecule 1 26S proteasome ubiquitin receptor): Adrm1<Gt(OST128063)Lex>/Adrm1<Gt(OST128063)Lex> PMID:21048919
- Afp (alpha fetoprotein): Afp<tm2Ibmm>/Afp<tm2Ibmm> PMID:12297623; Afp<tm1Ibmm>/Afp<tm1Ibmm> PMID:12297623
- Agpat1 (1-acylglycerol-3-phosphate O-acyltransferase 1): Agpat1<tm1Garg>/Agpat1<tm1Garg> PMID:28973305
- Ar (androgen receptor): Ar<tm1Reb>/Y PMID:14701682
- Bcl2l2 (BCL2-like 2): Bcl2l2<Gt(ROSA)41Sor>/Bcl2l2<Gt(ROSA)41Sor> PMID:9500547
- Cdkn2d (cyclin dependent kinase inhibitor 2D): Cdkn2d<tm1Maro>/Cdkn2d<tm1Maro> PMID:11287627
- Chst8 (carbohydrate sulfotransferase 8): Chst8<tm1.1Jub>/Chst8<tm1.1Jub> PMID:18431515
- Cpeb3 (cytoplasmic polyadenylation element binding protein 3): Cpeb3<em1Gaoxu>/Cpeb3<em1Gaoxu> PMID:34930897
- Csnk1g2 (casein kinase 1, gamma 2): Csnk1g2<em1Xidw>/Csnk1g2<em1Xidw> PMID:33206046
- Cyp19a1 (cytochrome P450, family 19, subfamily a, polypeptide 1): Cyp19a1<tm1Esi>/Cyp19a1<tm1Esi> PMID:10393934
- Esr1 (estrogen receptor 1 (alpha)): Esr1<tm1.1Ics>/Esr1<tm1.1Ics> PMID:24371309
- Faap100 (Fanconi anemia core complex associated protein 100): Faap100<em1Jzc>/Faap100<em1Jzc> PMID:37580696
- Fancf (Fanconi anemia, complementation group F): Fancf<tm1Nki>/Fancf<tm1Nki> PMID:21915857
- Fancl (Fanconi anemia, complementation group L): Fancl<gcd>/Fancl<gcd> PMID:8373945
- Foxo3 (forkhead box O3): Foxo3<tm1.1Rdp>/Foxo3<tm1.1Rdp> PMID:12855809
- Fshr (follicle stimulating hormone receptor): Fshr<tm1Mha>/Fshr<tm1Mha> PMID:10803590; Fshr<tm1Saco>/Fshr<tm1Saco> PMID:9811848; Fshr<tm1Saco>/Fshr<+> PMID:9811848; 2 more
- Gdf9 (growth differentiation factor 9): Gdf9<tm1Zuk>/Gdf9<tm1Zuk> PMID:8849725
- Gpr3 (G-protein coupled receptor 3): Gpr3<tm1Cled>/Gpr3<tm1Cled> PMID:15956199
- Inha (inhibin alpha): Inha<tm1Bay>/Inha<tm1Bay> PMID:1448148
- Inhba (inhibin beta-A): Inhba<tm1Zuk>/Inhba<tm2Zuk> PMID:10932194
- Inhbb (inhibin beta-B): Inhbb<tm1Jae>/Inhbb<tm1Jae> PMID:8125256
- Lhcgr (luteinizing hormone/choriogonadotropin receptor): Lhcgr<tm1Hht>/Lhcgr<tm1Hht> PMID:11145748; Lhcgr<tm1Zmlei>/Lhcgr<tm1Zmlei> PMID:11145749; Lhcgr<tm1Zmlei>/Lhcgr<+> PMID:11145749
- Lhx9 (LIM homeobox protein 9): Lhx9<tm1Lmgd>/Lhx9<tm1Lmgd> PMID:10706291
- Mir505 (microRNA 505): Mir505<em1Xhj>/Mir505<em1Xhj> PMID:30557853
- Mkrn3 (makorin, ring finger protein, 3): Mkrn3<em1Rhu>/Mkrn3<+> PMID:34692086
- Npc1 (NPC intracellular cholesterol transporter 1): Npc1<m1N>/Npc1<m1N> PMID:15105438
- Olfm1 (olfactomedin 1): Olfm1<tm1.1Lex>/Olfm1<tm1.1Lex> PMID:26107991
- Pcyt1b (phosphate cytidylyltransferase 1, choline, beta isoform): Pcyt1b<tm1Mkar>/Pcyt1b<tm1Mkar> PMID:15143167
- Pik3cb (phosphatidylinositol-4,5-bisphosphate 3-kinase catalytic subunit beta): Pik3cb<tm1.1Ehi>/Pik3cb<tm1.1Ehi> PMID:20053680
- Plk4 (polo like kinase 4): Plk4<m1Lja>/Plk4<+> PMID:21791561
- Psen1 (presenilin 1): Psen1<tm1.1Ruvi>/Psen1<tm1.1Ruvi> PMID:22459153
- Ptdss2 (phosphatidylserine synthase 2): Ptdss2<Gt(KST314)Byg>/Ptdss2<Gt(KST314)Byg> PMID:12361952
- Ptgs2 (prostaglandin-endoperoxide synthase 2): Ptgs2<tm1Unc>/Ptgs2<tm1Unc> PMID:10342859
- Six5 (sine oculis-related homeobox 5): Six5<tm1Rdd>/Six5<tm1Rdd> PMID:15163633; Six5<tm1Rdd>/Six5<+> PMID:15163633
- Taf4b (TATA-box binding protein associated factor 4b): Taf4b<tm1Rtj>/Taf4b<tm1Rtj> PMID:19684329; Taf4b<tm1Rtj>/Taf4b<tm1Rtj> PMID:15774719
- Tgfbr3l (transforming growth factor, beta receptor III-like): Tgfbr3l<em2Djb>/Tgfbr3l<em2Djb> PMID:34910520
- Tmco1 (transmembrane and coiled-coil domains 1): Tmco1<tm1Tsta>/Tmco1<tm1Tsta> PMID:29467381
- Trim37 (tripartite motif-containing 37): Trim37<Gt(RRO307)Byg>/Trim37<Gt(RRO307)Byg> PMID:27044324
- Tsc22d3 (TSC22 domain family, member 3): Tsc22d3<tm1.2Hum>/Y PMID:22556341
- Utp14b (UTP14B small subunit processome component): Utp14b<jsd>/Utp14b<jsd> PMID:3401545
- Vdr (vitamin D (1,25-dihydroxyvitamin D3) receptor): Vdr<tm1Ska>/Vdr<tm1Ska> PMID:10746634
- Xpa (xeroderma pigmentosum, complementation group A): Xpa<tm1Tnka>/Xpa<tm1Tnka> PMID:18790090
- Zglp1 (zinc finger, GATA-like protein 1): Zglp1<tm1Eem>/Zglp1<tm1Eem> PMID:16982049

Identifier: MP:0001750
Parent terms: is a increased circulating gonadotropin level; is a increased circulating pituitary hormone level; is a increased follicle stimulating hormone level
